MP_ABNORMAL_PANCREATIC_ISLET_SIZE
Mus musculus, MSigDB 2026.2.Mm, Mammalian Phenotype Ontology

anomaly in the size of the clusters of hormone-producing cells that are scattered throughout the pancreas

Exact source: MP:0009170

Members (87):
Agpat2, Akt2, Aldh1b1, Alms1, Alx3, Anxa7, Aqp7, Atxn2, Bad, Bmal1, Brd2, Ccdc80, Cdk4, Ces1d, Clock, Col1a1, Cpe, Ctf1, Dach1, E2f1, Ehd4, Eif2ak3, Esr2, Ffar4, Fstl3,
Gcgr, Gck, Gdf11, Ghr, Glis3, Gm26330, Hhip, Hipk3, Hmga1, Hnf1a, Hnf1b, Ins2, Insl5, Insm1, Invs, Irs2, Kl, Kmt2b, Lep, Lepr, Lipe, Lztfl1, Men1, Mgmt, Mnx1,
Mpg, Mpv17l, Myd88, Ncoa5, Nkx2-2, Nkx6-1, Oprm1, Pax2, Pcsk2, Pdpk1, Pdx1, Pgr, Pik3cb, Pik3r1, Pparg, Prlr, Prss3b, Rapgef3, Rasgrf1, Rbm4, Rbm4b, Rims2, Rps6kb1, Scg5, Sgpp2,
Sh2b1, Slc2a4, Socs7, Sox9, Thbs1, Thra, Tlr2, Tnk1, Top3b, Tub, Upk1a, Wdr13
